cAMP-dependent protein kinase inhibitor activity
Aspergillus nidulans FGSC A4, Gene Ontology annotations

Binds to and stops, prevents or reduces the activity of a cAMP-dependent protein kinase.

Identifier: GO:0004862
Parent terms: is a cAMP-dependent protein kinase regulator activity; is a protein serine/threonine kinase inhibitor activity
Aspect: molecular function
Evidence codes: IBA biological aspect of ancestor

Genes annotated directly (2):
- pkaR: enables, IBA
- ANIA_00813 (Kelch motif domain protein): enables, IBA
